Organism: Mus musculus
Source: MSigDB 2026.2.Mm, Mammalian Phenotype Ontology

Members (5):
Clock Nr1d1 Rasd1 Syt10 Zfhx3

Gene list: MP_ADVANCED_CIRCADIAN_BEHAVIOR_PHASE
increase in the phase relationship between a temporal synchronizing event (such as light cycle) and a behavioral phase reference point of an animal (such as activity onset)
Exact source: MP:0020474
